CDC34 (Homo sapiens): relations recorded in curated interaction databases

CDC34 interacts with AARS1 (BioGRID) [PMID 29564676]; AARS2 (BioGRID) [PMID 29564676]; ABCD3 (BioGRID) [PMID 29564676]; ABCF2 (BioGRID) [PMID 29564676]; ACAA2 (BioGRID) [PMID 29564676]; ACAD11 (BioGRID) [PMID 29564676]; ACO2 (BioGRID) [PMID 29564676]; ACP1 (BioGRID) [PMID 29564676]; ACSF3 (BioGRID) [PMID 29564676]; ACSL3 (BioGRID) [PMID 29564676]; ACTL6A (BioGRID) [PMID 29564676]; ACTR2 (BioGRID) [PMID 29564676]; AFG3L2 (BioGRID) [PMID 29564676]; AGO2 (BioGRID) [PMID 30185552]; AGPS (BioGRID) [PMID 29564676]; AHCTF1 (BioGRID) [PMID 29564676]; ALDOA (BioGRID) [PMID 29564676]; ALDOC (BioGRID) [PMID 29564676]; AMOT (BioGRID) [PMID 29564676]; ARF4 (BioGRID) [PMID 29564676]; ARL6IP5 (BioGRID) [PMID 29564676]; ARL8A (BioGRID) [PMID 29564676]; ARL8B (BioGRID) [PMID 29564676]; ASCC3 (BioGRID) [PMID 29564676]; ATF5 (IntAct/BioGRID/HPRD) [PMID 10373550, 18458088].
CDC34 interacts with ATP2A2 (BioGRID) [PMID 29564676]; BAG2 (BioGRID) [PMID 29564676]; BTRC (IntAct/BioGRID/HPRD) [PMID 10531035, 10713156, 12037680, 19615732, 19945379, 20378537 and 5 more]; CAD (BioGRID) [PMID 29564676]; CANX (BioGRID) [PMID 29564676]; CBX3 (BioGRID) [PMID 29564676]; CCAR2 (BioGRID) [PMID 29564676]; CCDC47 (BioGRID) [PMID 29564676]; CCDC9 (BioGRID) [PMID 33961781]; CCNB1 (BioGRID) [PMID 29973362]; CCNF (BioGRID) [PMID 36114006]; CCT8 (BioGRID) [PMID 29564676]; CDK9 (BioGRID/HPRD) [PMID 11689688]; CDKN1B (BioGRID) [PMID 19123975, 22748924, 30113882]; CHD4 (BioGRID) [PMID 29564676]; COPA (BioGRID) [PMID 29564676]; COPB1 (BioGRID) [PMID 29564676]; CORO7 (IntAct/BioGRID) [PMID 21130766]; CPSF1 (BioGRID) [PMID 29564676]; CPSF3 (BioGRID) [PMID 29564676]; CREM (IntAct/BioGRID/HPRD) [PMID 10373550]; CRNN (BioGRID) [PMID 29564676]; CSNK1G2 (BioGRID) [PMID 29564676]; CSNK2A1 (IntAct) [PMID 11546811]; CSNK2B (IntAct/BioGRID/HPRD) [PMID 11546811, 19549727, 29564676].
CDC34 interacts with CTC1 (BioGRID) [PMID 33961781]; CUEDC1 (BioGRID) [PMID 33961781]; CUL1 (IntAct/BioGRID/HPRD) [PMID 10713156, 11032804, 11675391, 16123592, 18851830, 19945379 and 3 more]; CUL2 (BioGRID) [PMID 25425648, 32941802]; CUL3 (BioGRID) [PMID 19256485]; CUL5 (BioGRID) [PMID 29564676]; DDX46 (BioGRID) [PMID 29564676]; DDX47 (BioGRID) [PMID 29564676]; DHCR7 (BioGRID) [PMID 29564676]; DHX57 (BioGRID) [PMID 29564676]; DIABLO (BioGRID) [PMID 35027744]; DIP2B (BioGRID) [PMID 29564676]; DIS3 (BioGRID) [PMID 29564676]; DNAJA1 (BioGRID) [PMID 29564676]; DNAJA2 (BioGRID) [PMID 29564676]; DNAJC10 (BioGRID) [PMID 29564676]; DUSP1 (IntAct) [PMID 16286470]; DYNC1H1 (BioGRID) [PMID 29564676]; DYNC1LI1 (BioGRID) [PMID 29564676]; EEF2 (BioGRID) [PMID 29564676]; EGFR (BioGRID) [PMID 32114396]; EHHADH (BioGRID) [PMID 29564676]; EIF3B (BioGRID) [PMID 29564676]; EIF3K (IntAct) [PMID 19549727]; ELAC2 (BioGRID) [PMID 29564676].
CDC34 interacts with ELP1 (BioGRID) [PMID 29564676]; EPRS1 (BioGRID) [PMID 29564676]; ESYT1 (BioGRID) [PMID 29564676]; EXOC4 (BioGRID) [PMID 29564676]; FAF2 (BioGRID) [PMID 29564676]; FAR1 (BioGRID) [PMID 29564676]; FAS (BioGRID) [PMID 34917906]; FASN (BioGRID) [PMID 29564676]; FASTKD5 (BioGRID) [PMID 29564676]; FBXL2 (BioGRID) [PMID 23604317, 34635651]; FBXL3 (BioGRID) [PMID 10531035]; FBXO32 (BioGRID) [PMID 19073596]; FBXO4 (BioGRID) [PMID 10531035]; FBXO7 (BioGRID) [PMID 10531035, 27497298]; FBXW11 (BioGRID) [PMID 20347421, 24912152, 25332235, 25515538, 25900982, 33961781]; FBXW2 (BioGRID) [PMID 10531035]; FBXW7 (BioGRID) [PMID 19084516]; FKBP4 (BioGRID) [PMID 29564676]; G3BP1 (BioGRID) [PMID 29564676]; GANAB (BioGRID) [PMID 29564676]; GARS1 (BioGRID) [PMID 29564676]; GCN1 (BioGRID) [PMID 29564676]; GEMIN5 (BioGRID) [PMID 29564676]; GMPS (BioGRID) [PMID 29564676]; GNAI3 (BioGRID) [PMID 29564676].
CDC34 interacts with GNL3 (BioGRID) [PMID 29564676]; GNPDA1 (BioGRID) [PMID 22863883]; GOT2 (BioGRID) [PMID 29564676]; GTF3C1 (BioGRID) [PMID 29564676]; GTF3C3 (BioGRID) [PMID 29564676]; HACD3 (BioGRID) [PMID 29564676]; HADHA (BioGRID) [PMID 29564676]; HDAC1 (BioGRID) [PMID 29564676]; HERC5 (BioGRID) [PMID 35671810]; HIF1A (BioGRID) [PMID 15611064]; HINT1 (BioGRID) [PMID 19112177]; HSP90AA1 (BioGRID) [PMID 29564676]; HSP90AB1 (BioGRID) [PMID 29564676]; HSPA1A (BioGRID) [PMID 29564676]; HSPA1B (BioGRID) [PMID 29564676]; HSPA2 (BioGRID) [PMID 29564676]; HSPA4 (BioGRID) [PMID 29564676]; HSPA4L (BioGRID) [PMID 29564676]; HSPA5 (BioGRID) [PMID 29564676]; HSPA6 (BioGRID) [PMID 29564676]; HSPA7 (BioGRID) [PMID 29564676]; HSPA8 (BioGRID) [PMID 29564676]; IBA57 (BioGRID) [PMID 29564676]; ICMT (BioGRID) [PMID 29564676]; ING4 (BioGRID) [PMID 23624912].
CDC34 interacts with IRS4 (BioGRID) [PMID 29564676]; ITCH (BioGRID) [PMID 22496338, 30017913]; KCTD12 (BioGRID) [PMID 29564676]; KDELR1 (BioGRID) [PMID 29564676]; KDM1A (BioGRID) [PMID 29564676]; KEAP1 (BioGRID) [PMID 29564676]; KIFC1 (BioGRID) [PMID 29564676]; KPNA1 (BioGRID) [PMID 29564676]; KPNA6 (BioGRID) [PMID 29564676]; LACTB (BioGRID) [PMID 29564676]; LANCL2 (BioGRID) [PMID 29564676]; LARP1 (BioGRID) [PMID 29564676]; LARS1 (BioGRID) [PMID 29564676]; LARS2 (BioGRID) [PMID 29564676]; LBR (BioGRID) [PMID 29564676]; LMNB1 (BioGRID) [PMID 29564676]; LPCAT1 (BioGRID) [PMID 29564676]; LRPPRC (BioGRID) [PMID 29564676]; LRRC47 (BioGRID) [PMID 29564676]; LRRK2 (IntAct) [PMID 31046837]; LUC7L3 (BioGRID) [PMID 29564676]; MAIP1 (BioGRID) [PMID 29564676]; MAP1LC3B (BioGRID) [PMID 33545068]; MARCHF1 (BioGRID) [PMID 14722266]; MARCHF2 (BioGRID) [PMID 14722266].
CDC34 interacts with MARS1 (BioGRID) [PMID 29564676]; MCM3 (BioGRID) [PMID 29564676]; MCM4 (BioGRID) [PMID 29564676]; MCM6 (BioGRID) [PMID 29564676]; MCM7 (BioGRID) [PMID 29564676]; MDM2 (BioGRID) [PMID 30017913]; MDN1 (BioGRID) [PMID 29564676]; MEOX1 (IntAct/BioGRID) [PMID 32296183]; MEOX2 (BioGRID) [PMID 32296183]; MFN2 (BioGRID) [PMID 29564676]; MSH6 (BioGRID) [PMID 29564676]; MTHFD1 (BioGRID) [PMID 29564676]; MTHFD1L (BioGRID) [PMID 29564676]; MUL1 (BioGRID) [PMID 28763789]; MYBL2 (HPRD) [PMID 10871850]; MYOD1 (HPRD) [PMID 9710583]; NAA50 (BioGRID) [PMID 29564676]; NARS1 (BioGRID) [PMID 29564676]; NAT10 (BioGRID) [PMID 29564676]; NCAPD2 (BioGRID) [PMID 29564676]; NCBP1 (BioGRID) [PMID 29564676]; NEDD4L (BioGRID) [PMID 22496338]; NEDD8 (HPRD) [PMID 10713156, 11675391]; NFKBIA (BioGRID/HPRD) [PMID 10329681, 20347421]; NMD3 (BioGRID) [PMID 29564676].
CDC34 interacts with NOP58 (BioGRID) [PMID 29564676]; NPEPPS (BioGRID) [PMID 29564676]; NRAS (BioGRID) [PMID 29564676]; NUP107 (BioGRID) [PMID 29564676]; NUP155 (BioGRID) [PMID 29564676]; NUP205 (BioGRID) [PMID 29564676]; NUP93 (BioGRID) [PMID 29564676]; OPTN (BioGRID) [PMID 31723608]; PAICS (BioGRID) [PMID 29564676]; PARP1 (BioGRID) [PMID 29564676]; PC (BioGRID) [PMID 29564676]; PCK2 (BioGRID) [PMID 29564676]; PCMT1 (BioGRID) [PMID 29564676]; PDCD6IP (BioGRID) [PMID 29564676]; PFAS (BioGRID) [PMID 29564676]; PFKP (BioGRID) [PMID 29564676]; PGAM5 (BioGRID) [PMID 29564676]; PGRMC1 (BioGRID) [PMID 29564676]; PIM1 (BioGRID) [PMID 20663873]; PKM (BioGRID) [PMID 29564676]; PLCG1 (BioGRID) [PMID 29564676]; PLOD3 (BioGRID) [PMID 29564676]; PNPT1 (BioGRID) [PMID 29564676]; POLR2A (BioGRID) [PMID 29564676]; POLR2B (BioGRID) [PMID 29564676].
CDC34 interacts with PPARA (BioGRID) [PMID 26556865]; PPARG (BioGRID) [PMID 23250430, 24292674]; PPIA (BioGRID) [PMID 29564676]; PPIF (BioGRID) [PMID 29564676]; PPIL2 (BioGRID) [PMID 29564676]; PPP1CB (IntAct/BioGRID) [PMID 17274640]; PPP1CC (IntAct/BioGRID) [PMID 17274640]; PPP2R2A (BioGRID) [PMID 29564676]; PREB (BioGRID) [PMID 29564676]; PRKDC (BioGRID) [PMID 29564676]; PRKN (BioGRID) [PMID 24647965, 35256949]; PRPSAP2 (BioGRID) [PMID 29564676]; PSMD2 (BioGRID) [PMID 29564676]; PSMD3 (BioGRID) [PMID 29564676]; PTRH2 (BioGRID) [PMID 29564676]; PTTG1 (BioGRID) [PMID 29973362]; QDPR (BioGRID) [PMID 29564676]; RAB10 (BioGRID) [PMID 29564676]; RAB13 (BioGRID) [PMID 29564676]; RAB14 (BioGRID) [PMID 29564676]; RAB18 (BioGRID) [PMID 29564676]; RAB1A (BioGRID) [PMID 29564676]; RAB1B (BioGRID) [PMID 29564676]; RAB21 (BioGRID) [PMID 29564676]; RAB2B (BioGRID) [PMID 29564676].
CDC34 interacts with RAB3A (BioGRID) [PMID 29564676]; RAB3D (BioGRID) [PMID 29564676]; RAB5C (BioGRID) [PMID 29564676]; RAB7A (BioGRID) [PMID 29564676]; RAB8A (BioGRID) [PMID 29564676]; RAB8B (BioGRID) [PMID 29564676]; RAB9A (BioGRID) [PMID 29564676]; RAC1 (BioGRID) [PMID 29564676]; RAD21 (BioGRID) [PMID 22145905, 29564676]; RAD23A (BioGRID) [PMID 22863883]; RAD50 (BioGRID) [PMID 29564676]; RAG1 (BioGRID) [PMID 19118899]; RANBP2 (BioGRID) [PMID 29564676]; RANGAP1 (BioGRID) [PMID 29564676]; RAP1A (BioGRID) [PMID 29564676]; RAP1B (BioGRID) [PMID 29564676]; RAP2B (BioGRID) [PMID 29564676]; RAP2C (BioGRID) [PMID 29564676]; RBX1 (IntAct/DIP/BioGRID/HPRD) [PMID 10713156, 10748083, 11463388, 11675391, 11927591, 12435635 and 76 more]; RECQL (BioGRID) [PMID 29564676]; RECQL4 (BioGRID) [PMID 29229926]; RELA (BioGRID) [PMID 14690596]; RHOA (BioGRID) [PMID 29564676]; RHOG (BioGRID) [PMID 29564676]; RHOT2 (BioGRID) [PMID 29564676].
CDC34 interacts with RNF167 (BioGRID) [PMID 33650289]; RNF31 (BioGRID) [PMID 30017913]; RNF7 (BioGRID) [PMID 16874460, 20638939, 31253590]; ROCK1 (HPRD) [PMID 16123592]; RPL12 (BioGRID) [PMID 29564676]; RPL9 (BioGRID) [PMID 29564676]; RPL9P7 (BioGRID) [PMID 29564676]; RPL9P8 (BioGRID) [PMID 29564676]; RPS14 (BioGRID) [PMID 29564676]; RPS17 (BioGRID) [PMID 29564676]; RPS27A (DIP/HPRD) [PMID 16123592, 18723677, 24316736]; RRAS (BioGRID) [PMID 29564676]; RRM1 (BioGRID) [PMID 29564676]; RRP1B (BioGRID) [PMID 29564676]; SAMM50 (BioGRID) [PMID 29564676]; SDCBP (IntAct/BioGRID) [PMID 25416956, 32296183]; SDHA (BioGRID) [PMID 29564676]; SEC63 (BioGRID) [PMID 29564676]; SERPINH1 (BioGRID) [PMID 29564676]; SIAH1 (IntAct/BioGRID) [PMID 25416956]; SKP1 (IntAct/HPRD) [PMID 10713156, 19945379]; SKP2 (IntAct/BioGRID/HPRD) [PMID 9430629, 16286470, 16774918, 17785450, 20663873]; SLC16A1 (BioGRID) [PMID 29564676]; SLC1A5 (BioGRID) [PMID 29564676]; SLC25A10 (BioGRID) [PMID 29564676].
CDC34 interacts with SLC25A12 (BioGRID) [PMID 29564676]; SLC25A13 (BioGRID) [PMID 29564676]; SLC27A4 (BioGRID) [PMID 29564676]; SLC7A5 (BioGRID) [PMID 29564676]; SMARCD2 (BioGRID) [PMID 29564676]; SMC1A (BioGRID) [PMID 29564676]; SMC2 (BioGRID) [PMID 29564676]; SMC3 (BioGRID) [PMID 29564676]; SMC4 (BioGRID) [PMID 29564676]; SMC5 (BioGRID) [PMID 29564676]; SPRYD4 (BioGRID) [PMID 33961781]; SRBD1 (BioGRID) [PMID 29564676]; SRP14 (BioGRID) [PMID 29564676]; SSR4 (BioGRID) [PMID 29564676]; STN1 (BioGRID) [PMID 33961781]; STRAP (BioGRID) [PMID 29564676]; STT3A (BioGRID) [PMID 29564676]; STT3B (BioGRID) [PMID 29564676, 33961781]; SYT2 (BioGRID) [PMID 33961781]; TARS1 (BioGRID) [PMID 29564676]; TARS2 (BioGRID) [PMID 29564676]; TBL1X (BioGRID) [PMID 14980219]; TBL3 (BioGRID) [PMID 29564676]; TCEANC2 (IntAct/BioGRID) [PMID 28514442, 33961781]; TCP1 (BioGRID) [PMID 29564676].
CDC34 interacts with TECR (BioGRID) [PMID 29564676]; TIMM13 (IntAct) [PMID 19549727]; TIMM44 (BioGRID) [PMID 29564676]; TKT (BioGRID) [PMID 29564676]; TMEM14C (IntAct) [PMID 19549727]; TMEM165 (BioGRID) [PMID 29564676]; TMEM33 (BioGRID) [PMID 29564676]; TRIM21 (BioGRID) [PMID 16472766]; TRIM28 (BioGRID) [PMID 20864041]; TRIM29 (BioGRID) [PMID 27695001]; TRIM67 (BioGRID) [PMID 36215168]; TSFM (BioGRID) [PMID 29564676]; TUBA8 (BioGRID) [PMID 29564676]; TXLNA (BioGRID) [PMID 29564676]; UBA1 (BioGRID) [PMID 17597759, 22069333, 24912152, 25527291, 30097011]; UBA52 (DIP/HPRD) [PMID 16123592, 18723677, 24316736]; UBB (IntAct/DIP/HPRD) [PMID 16123592, 16286470, 18723677, 24316736]; UBC (IntAct/DIP/BioGRID/HPRD) [PMID 16123592, 17550899, 18723677, 20353940, 22496338, 22959436 and 6 more]; UBE2D3 (BioGRID) [PMID 27910872]; UBE2R2 (BioGRID) [PMID 33961781]; UBE3B (BioGRID) [PMID 33298911]; USP2 (BioGRID) [PMID 25764917]; USP21 (BioGRID) [PMID 25764917]; USP5 (BioGRID) [PMID 22863883]; VHL (BioGRID) [PMID 11566883].
CDC34 interacts with WARS1 (BioGRID) [PMID 22863883]; WDR3 (BioGRID) [PMID 29564676]; WDR6 (BioGRID) [PMID 29564676]; WDR75 (BioGRID) [PMID 29564676]; WWP2 (BioGRID) [PMID 22496338, 35331737]; XPO1 (BioGRID) [PMID 29564676]; XPOT (BioGRID) [PMID 29564676]; ZC3HAV1L (BioGRID) [PMID 29564676]; ZFAND6 (BioGRID/HPRD) [PMID 11054541]; ZNRF1 (IntAct/BioGRID) [PMID 19549727].
CDC34 is in a complex with CUL1 (CORUM) [PMID 11675391]; HINT1 (CORUM) [PMID 19112177]; RBX1 (CORUM) [PMID 11675391, 19112177].